Set: POU5F1
Species: Homo sapiens
Database: Harmonizome dataset JASPAR Predicted Transcription Factor Targets
Description: POU class 5 homeobox 1. This gene encodes a transcription factor containing a POU homeodomain that plays a key role in embryonic development and stem cell pluripotency. Aberrant expression of this gene in adult tissues is associated with tumorigenesis. This gene can participate in a translocation with the Ewing's sarcoma gene on chromosome 21, which also leads to tumor formation. Alternative splicing, as well as usage of alternative AUG and non-AUG translation initiation codons, results in multiple isoforms. One of the AUG start codons is polymorphic in human populations. Related pseudogenes have been identified on chromosomes 1, 3, 8, 10, and 12. [provided by RefSeq, Oct 2013] (NCBI Entrez Gene Database, 5460)
Link: http://www.ncbi.nlm.nih.gov/gene/5460
Set type: transcription factor
Association: target gene-transcription factor associations predicted using known transcription factor binding site motifs
Measurement: association by computational motif search

Genes (5):
- ATP6V0A2 (ATPase H+ transporting V0 subunit a2)
- CCL28 (C-C motif chemokine ligand 28)
- PRSS35 (serine protease 35)
- SPTLC1 (serine palmitoyltransferase long chain base subunit 1)
- VAMP7 (vesicle associated membrane protein 7)
